# 2,3,4,5-tetrahydropyridine-2,6-dicarboxylate N-succinyltransferase activity

Organism: Escherichia coli K-12
Source: Gene Ontology annotations
Aspect: molecular function
Evidence codes: IDA direct assay; IEA electronic annotation

Catalysis of the reaction: (S)-2,3,4,5-tetrahydrodipicolinate + H2O + succinyl-CoA = L-2-succinylamino-6-oxopimelate + CoA.

Genes annotated directly (1):
- dapD (tetrahydrodipicolinate succinylase): enables, IDA PMID:6365916; IEA

Identifier: GO:0008666
Synonyms: THDP N-succinyltransferase activity
Parent terms: is a N-succinyltransferase activity
